Organism: Mus musculus
Source: Enrichr library Allen Brain Atlas
Set type: genes expressed above or below the brain average in a brain structure
Resource: http://www.brain-map.org/

Up-regulated or higher (301):
Abcb4, Acbd7, Ccr10, Actbl2, Actn2, Adcy7, Adh4, Adra2b, Aldh1l1, Aldoc, Alpi, Angpt4, Ap1s2, Apoc4, Arid1b, Arrb2, Asgr2, Asl, Axin2, B3galt5, Batf, Bend6, Bfsp1, Bnc2, C10ORF107,
C10ORF71, C10ORF82, C11ORF86, C12ORF29, C19ORF40, C19ORF66, C1ORF177, C8ORF76, C9orf72, Ca14, Cachd1, Calcrl, Cbln2, Ccdc82, Ccl28, Cd83, Cdc7, Cdca5, Cdh24, Cdkl1, Cer1, Chrm2, Chrna4, Cldn7, Clgn,
Col11a1, Col15a1, Col16a1, Cpeb2, Creb3l1, Crebl2, Cstf2, Ctps1, Cubn, Cygb, Cyp17a1, Cysltr2, Cyth4, Dand5, Ddo, Ddr2, Dgcr2, Disp1, Disp2, Dnajb7, Dnajc27, Doc2a, Dop1a, Dpp4, Dzip3,
Edem3, Ednra, Efhc1, Eif4ebp2, Endod1, Entpd1, Epha8, Ephb1, Ereg, Esrp2, Fam89a, Fn3k, Fyttd1, Gabrr1, Galntl5, Gbp5, Gkn2, Glra3, Glul, Gpc5, Gpt2, Grpel2, Gxylt1, Haghl, Hdac11,
Herpud1, Hjurp, Hoxd9, Hs6st2, Hsf4, Ibsp, Icmt, Ifna4, Il33, Il7r, Inca1, Itgal, Kat8, Kcna2, Kcnab3, Kcnh8, Khdrbs2, Klhl1, Krt81, Lef1, Leprotl1, Lgi3, Lin28b, Llgl1, Lrrc3c,
Lrrc61, Ltbp3, Ly6g6d, Lypd4, Lypd6b, Lyrm4, Mab21l1, Mageb5, Map4k2, Marchf11, Mastl, Med1, Med12l, Hgf, Mill2, Mpl, Mthfs, Naglu, Nap1l2, Nat8l, Naxe, Nbas, Ndc80, Ndufs1, Nek3,
Neto2, Neurod4, Nkrf, Nol7, Nova1, Npas1, Npff, Npnt, Nr2e1, Nr2f2, Nrk, Nudt6, Nup35, Ocm, Opalin, Oplah, Oprm1, Or10q1, Osbpl9, Otos, Otx2, Pam, Pank2, Pawr, Pcca,
Pcdh18, Pcdhb16, Pcdhga2, Pdcl2, Pde8a, Pdk3, Pdp2, Pglyrp1, Pigh, Pigl, Pip5kl1, Pitx2, Pkib, Pla2g4c, Plac8l1, Plcb4, Plcxd2, Plekhh1, Plscr5, Plxna1, Pnkd, Pnpla6, Pou4f1, Ppil4, Ppp1r27,
Ppp3r2, Prdx4, Prss41, Ptger2, Pum1, Rab33b, Rad51c, Rasgrf2, Rasgrp2, Rasl12, Rcan2, Rdx, Rere, Rfx7, Rgs17, Ripor3, Rnase11, Rnase12, Rnd1, Rnd2, Rps8, Rtkn2, Rwdd2a, Rxfp3, Sass6,
Sema3b, Sema3f, Sema4d, Sema6a, Senp8, Setx, Sfrp4, Slc10a2, Slc10a4, Slc12a5, Slc17a6, Slc1a6, Slc22a16, Slc25a41, Slc5a12, Slc6a11, Slc8a3, Slco2a1, Slco4c1, SLFN12L, Smarcd3, Sncg, Spag5, Specc1, Spink1,
Sprr3, Srl, Srpk3, Stx18, Stxbp1, Syt2, Tac1, Taf15, TAS2R16, Tcf7l2, Tcfl5, Tfcp2l1, Tiparp, Tlcd2, Tlr3, Tmbim4, Tmem154, Tmem163, Tmem170, Tmem39a, Tmem94, Traf4, Trim21, Trim66, Trpm2,
Tspan2, Tssk2, Ttc3, Tubal3, Txndc8, Ube2e1, Ubfd1, Ubqln2, Unc5b, Uts2r, Vamp1, Vamp4, VN1R4, Vsig10l, Vwa5b2, Vwc2, Wbp2nl, Wdr73, Wrn, Zfp37, Zfp551, ZNF23, ZNF358, ZNF398, ZNF558,
ZNF627

Down-regulated or lower (300):
Arf3 Pglyrp3 Acy3 Acads Smg5 Acp2 Bcl7c Proz Ccnd2 Gemin4 Ptp4a2 Cav2 Kctd17 Cntf Cisd3 Slc25a35 Cimap1c Kmt5c Adh7 Anxa13 Xbp1 Dera Col5a2 Rcc1l Klhl8
Reep6 Tnfsf8 Prdx6 Mov10 Kcnmb4 Mrps12 Adm Fyb2 Atf3 Galnt4 Gtf2h2 Ddah2 Hsd11b2 Fabp5 Nuf2 Ppm1m Gja8 Gckr Cinp Elmo3 Rnpepl1 Dnase2a Crh Mcee Lclat1
Scamp4 Fndc3b Qrich1 Cyb5rl Ybx1 Coq8b Rag1 Lrp10 Homer2 Ubxn6 Ech1 Ntsr1 Lins1 Rnf167 Atg10 Tor1a C1ORF35 Carm1 Ttll6 Zfp148 Clca1 Jund Gpr174 Entpd5 Tspan33
Sult1c2 Actn4 Ucp2 Rfc5 Vma22 Chchd6 Dnaja4 Tusc2 Eefsec Rpl7l1 Tgfbr1 Tmem114 Alpk1 Islr2 Zfp672 Dcaf10 Ppm1d Phf21b Oma1 Anxa7 Abra Tmem171 Rnf139 Tm6sf1 Hrh1
SERPINA1 Abhd5 Bcl2a1a Abhd2 Tpm3 Larp1 Tmem176a Nmb Pkp1 Trpc6 Ncstn Agfg2 Ctxn2 Eno4 Slit3 Acadm Matn1 Tmem168 Zxdc ISY1-RAB43 Nucb2 ZNF623 CYP2C18 Srsf11 Stk4
Eif2s1 Nuak1 Gba2 Vamp2 Gask1a Gtf3c5 C2ORF88 Ttl Dmbt1 Clec12a Fhad1 Rreb1 Nek5 Acvr1c Ndst1 Trappc5 Nxn Slc41a3 Thnsl2 Enox2 Ttll3 Twf2 Ssu72 Naa16 Rab3b
Pax6 Tmem237 Guca1a Srpx Cdc34 Cryba4 Nipsnap3a Fgd2 Trpm5 Stxbp2 Camk1g Dhx40 Cntd1 Nfu1 Rnps1 Eddm3b Cdc14b Hivep3 Slc7a1 Tmem185b Setdb2 C19ORF25 Zfp354a Pafah2 Smad3
Ccn4 Il16 Sdc4 Slc17a3 Dgkg Prss23 Accs C8ORF37 Vrk2 Nubpl Slc30a4 Aimp2 Lmbr1l Rundc1 Morn3 Gpn2 Erlin2 Lrrc58 Crtc2 Tnfrsf19 P2ry6 Cetn2 Cd207 Wdpcp Epx
Auts2 Rin2 Csrnp2 Npy2r C14ORF180 Rps13 Lmo7 Abhd12b Bcr Bpifb1 Dppa4 Rpl18a Stc1 Pwp1 Cmpk1 Ufsp1 Ajap1 Plxna2 Fuz Hsd17b6 Otol1 Palmd Socs6 Mcrs1 Fbxl6
Hadh Acsl4 Nab1 Slc68a1 Sap18 Zfp474 Arf6 Plbd1 Chlsn Bag4 C19ORF47 Rbp4 Lancl2 Scml4 Pnrc2 Mob1b Sema3a C1qtnf7 Tmem88 Mrps23 Scnn1a Pcmtd1 Aldh1l2 Tmem9b Nsmce1
Slc23a3 Hsf2 Gabra6 Retreg1 Fabp6 Maml3 Slc3a2 B3galnt1 Rps6kl1 Jaml Rab22a Pcgf6 Cxcl10 Pts Gls Rnf121 Fam53a Hsd3b7 Adi1 Fabp3 Slc16a10 Adra1a Adamts8 Bcorl1 Vcl
Foxg1 Efl1 Ell2 Tspan31 Exosc6 Angpt2 Thumpd1 Fahd1 Nr2f1 Egln2 Rbm4b Fbxo8 Chrm4 Gabra2 Ctsz Tomm6 Mylpf Slc25a31 Cd28 Sdc2 Top3b Yap1 Myo5b Ppfia2 Mms19

Gene list: deep white layer of SC
